KCNG3 (Homo sapiens): relations recorded in MSigDB transcription factor motif sets

KCNG3 has its expression controlled by FOXF2; FOXJ1; FOXO4; HIF1A; MEF2A; SP1; TCF3; ZEB1.